# ablepharon macrostomia syndrome

Organism: Danio rerio
Source: Alliance of Genome Resources disease annotations
Evidence codes: IEA electronic annotation; TAS traceable author statement

A syndrome characterized by ablepharon, macrostomia, abnormal external ears, syndactyly of the hands and feet, dry and coarse skin or redundant folds of skin, absent or sparse hair, genital malformations and developmental delay and that has material basis in heterozygous mutation in the TWIST2 gene on chromosome 2q37.

Associated genes (2):
- twist2 (twist2): implicated, TAS (zf3421) PMID:33272268 | implicated via orthology, IEA based on TWIST2 (Hsa)
- usb1 (U6 snRNA biogenesis 1): implicated, TAS PMID:26522474

Identifier: DOID:0060550
Synonyms: AMS
Parent terms: is a autosomal dominant disease; is a syndrome; is a Multiple Abnormalities; is a Macrostomia; is a Eye Abnormalities
